# Catenins

Organism: Homo sapiens
Source: HGNC gene groups

References: PMID:28268172.

Beta catenins (CTNNB) (2):
- CTNNB1 (catenin beta 1)
- JUP (junction plakoglobin)

Alpha catenins (CTNNA) (3):
CTNNA1 CTNNA2 CTNNA3

Delta catenins (7):
CTNND2, CTNND1, ARVCF, PKP3, PKP2, PKP4, PKP1

Identifier: HGNC group 1540
Child terms with annotated genes: Beta catenins (CTNNB) (2); Alpha catenins (CTNNA) (3); Delta catenins (7)
